# Parathyroid agenesis

Organism: Homo sapiens
Source: Human Phenotype Ontology gene annotations

Aplasia of the parathyroid gland.

Genes with this phenotype in their diseases (2):
- GCM2 (GCM transcription factor 2): Familial isolated hypoparathyroidism due to agenesis of parathyroid gland (ORPHA:2239, obligate)
- TBX1 (T-box transcription factor 1): DiGeorge syndrome (OMIM:188400)

Identifier: HP:0008211
Synonyms: Parathyroid absence; Parathyroid aplasia
Parent terms: is a Parathyroid dysgenesis
